Organism: Homo sapiens
Source: Harmonizome dataset HMDB Metabolites of Enzymes
Set type: metabolite
Association: protein-metabolite associations by manual literature curation
Measurement: association by literature curation

Genes (77):
ABCB4, APOA5, ARFGAP1, ATP10A, ATP10B, ATP10D, ATP11A, ATP11B, ATP11C, ATP8A1, ATP8A2, ATP8B1, ATP8B2, ATP8B3, ATP8B4, ATP9A, BDH1, CEPT1, CHKA, CHPT1, CLC, LCAT, LPCAT1, LPCAT2, LPCAT3,
LRAT, LYPLA1, LYPLA2, MOGAT2, PCTP, PCYT1A, PCYT1B, PEBP1, PEBP4, PEMT, PITPNA, PITPNB, PITPNM1, PITPNM2, PITPNM3, PLA2G10, PLA2G12A, PLA2G12B, PLA2G15, PLA2G1B, PLA2G2A, PLA2G2C, PLA2G2D, PLA2G2E, PLA2G2F,
PLA2G3, PLA2G4A, PLA2G4B, PLA2G4C, PLA2G4D, PLA2G4E, PLA2G4F, PLA2G5, PLA2G6, PLB1, PLCD3, PLD1, PLD2, PLD3, PLD4, PLD6, PLSCR1, PLSCR2, PLSCR3, PLSCR4, PLSCR5, PLTP, PNPLA6, PTDSS1, SCGB1A1,
SGMS1, SGMS2

Gene list: PC(20:4(8Z,11Z,14Z,17Z)/22:6(4Z,7Z,10Z,13Z,16Z,19Z))
Link: http://www.hmdb.ca/metabolites/HMDB08485
